Organism: Rattus norvegicus
Source: miEAA, GO Annotations indirect mature

microRNAs (1):
rno-miR-26a-5p

microRNA set: apical distal dendrite (GO:0150014)
